# NCI-H2172

Organism: Homo sapiens
Source: Enrichr library DepMap WG CRISPR Screens Broad CellLines 2019
Set type: genes whose CRISPR knockout reduces the fitness of a cancer cell line
Resource: https://depmap.org/

Genes (370):
COX19, FASN, VPS4B, RBM5, TRAF2, TAF4, SPTSSA, NDUFA10, MEMO1, DNAJC21, EPC2, TBP, UBE2C, COX18, IER3IP1, CEP55, KHDC4, GPAT2, DLD, CLPB, COA3, PRKAR2A, CWC25, CBLN1, PPIAL4D,
PRCC, XYLT2, PRAMEF5, C6orf136, B4GALT3, FPGS, GLRX3, EAF1, NUBPL, CHLSN, FAAP20, KRTAP19-3, FAHD2B, MRPS18C, CSH2, TRIP13, MTRF1L, NEUROG3, MAD2L1BP, GTPBP10, RNH1, VPS39, NDUFB5, COA6, BMPR1A,
TUSC2, DCAF6, MRM2, TIMMDC1, TFB1M, PTMA, EGLN2, BRAT1, TENT4B, UTP6, KIF20B, KLHL12, NDUFB9, ADAR, BTF3, TRIR, LSM10, ATP2B4, SLC30A9, DDX19B, ZBTB7A, HTRA2, NFE2L2, MAEA, PDCD6IP,
FDX2, SPRR2G, TRUB2, MPV17L2, USP17L5, NUP58, SLC3A2, VCPIP1, TYMS, FOXRED1, ATP5MG, NIPAL2, EIF3J, TRIM49C, USP19, TMEM97, UQCC1, OR2A4, MCAT, SCRT1, NR2C2, COX6B1, PAK2, CHCHD3, SURF1,
CLUH, DDRGK1, PRPF39, SPRING1, NDUFA5, GATB, MRM3, VGLL3, GTF2F1, CAMLG, FH, POU1F1, POLG, NDUFV2, FSAF1, MRPL30, LIAS, DUSP12, MON2, ATP5PF, PUS1, FRG1, MEX3A, MTRFR, MRPS2,
ARID2, MRPL37, VPS54, TEAD1, PDE12, NDUFS1, FECH, MAP2K7, YPEL1, LCE1E, OGDH, PFAS, SDHAF1, ATIC, TEFM, MRPL22, TECR, PAPOLA, CCDC144NL, POLR2M, APC, DLGAP5, TMEM165, SIMC1, SPAG5,
PBRM1, NUFIP1, COX11, NDUFS7, ANKS6, RANBP3, COX4I1, ENSA, TPM4, DMAC1, COA5, C21orf58, COMMD8, GTF2H2, CARS2, ITGAV, CALM1, ARPC2, USP18, HAX1, MRPL51, MTERF3, THUMPD1, CEP97, CDK12,
GFM2, POLE3, MRPL24, COQ7, HOXB9, NDUFC1, UBE2G2, SH3RF2, NMNAT1, PEF1, ARF1, FOXM1, OSBP, MARCHF5, NDUFS8, NDUFC2, PTAR1, CLK2, MRPL44, H2BC18, UQCC2, DHX30, CEP152, PARL, CS,
TACO1, SCO2, TRIM37, CCDC137, NPIPA5, CIT, BLTP2, TXN2, IGSF3, YIPF5, BET1, AK4, COX10, WDR86, KLHDC8A, TMEM167A, PIGV, MRPL47, PAICS, MRPL1, NDUFAF4, TRMT10C, MYB, PARN, SLC7A1,
RPUSD3, TMEM242, BRD8, PUM1, POLQ, TRNAU1AP, MICOS13, NDUFA3, ANTXRL, WAPL, UBIAD1, TIPRL, AMD1, DCPS, NDUFV1, PALB2, SNRPB2, COQ5, NDUFB3, MOK, MT2A, FOXL2, KIF18B, NISCH, CKS1B,
RRAGC, FBXO28, PTCD1, FIS1, SCO1, WARS2, KRTAP10-11, MTG1, CYFIP1, LINC02875, NOA1, NDUFAF1, MPC2, TRNP1, PRODH, WDR54, LENG1, IST1, COL17A1, MINDY1, AKIRIN1, TNPO1, PPTC7, NCOA4, PDCL,
NSRP1, DDX28, SLX9, ALDH8A1, RPL13A, TUBB4B, CEBPB, SLC4A7, ITGB5, ASH2L, EPC1, ATP5MC1, TSC22D2, PRUNE1, MRPL23, KIF15, NARS2, JTB, VPS16, RPIA, HDAC4, TAF12, UQCR10, DIAPH3, SLC4A5,
TMEM127, REXO2, MRPS28, HCRTR1, RAC3, RPUSD4, MRPS30, NDUFB7, RBX1, UFC1, CDK5RAP3, MTERF4, NDUFAF7, MRPS17, MAPRE1, ATP5F1A, C2orf68, TRIP12, TUBA1A, OPA1, ACAD9, GOLGA6L6, ZFAT, ACLY, MEN1,
SYT5, ATP5PB, PRKAR1A, RPL26L1, ATPAF2, NDUFB2, TMED10, ODR4, CPAMD8, SHLD1, CLPX, ACD, YME1L1, ILK, ZNF696, MRPL46, PRAMEF17, TUBD1, NDUFA9, RFK, OR4N2, MRPL58, NDUFS3, RMND1, PET100,
MAPKAP1, ABT1, DARS2, NSUN4, SLBP, RAB4A, PI4KB, ASPM, COX6A1, HS6ST1, CENPP, RBM33, UXS1, DDN, SCNM1, BCCIP, DPPA2, TRIT1, FCGR1BP, GATC
